normal growth on diamide
Schizosaccharomyces pombe, PomBase single-locus phenotype annotations

A phenotype in which vegetative cell population growth is normal (i.e. indistinguishable from wild type) in a medium containing N,N,N',N'-tetramethyldiazene-1,2-dicarboxamide, also known as diamide.

Identifier: FYPO:0001240
Synonyms: normal cell population growth in presence of diamide; normal cell population growth on diamide; normal cell population growth on N,N,N',N'-tetramethyldiazene-1,2-dicarboxamide; normal vegetative cell population growth on diamide
Parent terms: is a normal vegetative cell population growth

Genes whose perturbation gives this phenotype (6):
- ire1 (serine/threonine protein kinase Ppk4): ire1delta (deletion, cell growth assay) PMID:41259369
- mxr2 (peptide-methionine (R)-S-oxide reductase Mxr2): mxr2delta (deletion, cell growth assay) PMID:24118096
- grx3 (CIA machinery monothiol glutaredoxin Grx3): grx3delta (deletion, cell growth assay) PMID:15796926
- atf1 (Atf-CREB family transcription factor Atf1): atf1delta (deletion, cell growth assay) PMID:9585505
- hmt2 (sulfide-quinone oxidoreductase): hmt2delta (deletion, cell growth assay) PMID:10224084
- mxr1 (peptide methionine sulfoxide reductase): mxr1delta (deletion, cell growth assay) PMID:24118096
